Set: UBE2I
Organism: Homo sapiens
Source: Harmonizome dataset Hub Proteins Protein-Protein Interactions
Set type: hub protein
Association: protein-hub protein associations from aggregated protein-protein interaction data
Measurement: association by data aggregation
ubiquitin-conjugating enzyme E2I. The modification of proteins with ubiquitin is an important cellular mechanism for targeting abnormal or short-lived proteins for degradation. Ubiquitination involves at least three classes of enzymes: ubiquitin-activating enzymes, or E1s, ubiquitin-conjugating enzymes, or E2s, and ubiquitin-protein ligases, or E3s. This gene encodes a member of the E2 ubiquitin-conjugating enzyme family. Four alternatively spliced transcript variants encoding the same protein have been found for this gene. [provided by RefSeq, Jul 2008] (NCBI Entrez Gene Database, 7329)
Link: http://www.ncbi.nlm.nih.gov/gene/7329

Genes (198):
APEX1, AR, ARK2N, ARNT, ASF1B, ATF2, ATF7IP, ATXN1, BAG3, BHLHE40, BLM, BLMH, BMAL1, BMI1, BRCA1, BRD7, CASP8AP2, CBLC, CBX4, CDCA8, CEBPE, CHD3, CHMP1A, CHMP4B, CHUK,
CLTC, COPS5, CREB1, CSDE1, CTBP1, DACH1, DAXX, DHX9, DNMT3A, DNMT3B, DTX3L, DZIP3, EIF1B, EIF6, ELK1, EP300, ESR1, ETS1, ETV6, EXOSC9, FAS, FHIT, FLNC, FMR1, GCM1,
GLUL, GMEB1, GMEB2, GOLGB1, H4C16, HABP4, HDAC1, HDAC4, HDAC5, HDAC7, HGS, HIC1, HIPK1, HIPK2, HIPK3, HNF4A, HNRNPC, HNRNPD, HNRNPK, HSF2, IKBKE, IKZF1, IKZF3, IPO13, JUN,
KCNK1, LMNA, LNX2, MAP3K1, MAPK1IP1L, MARCHF5, MDM2, MGRN1, MITF, MKRN3, MRTFA, MYB, MYD88, NCOR1, NFKBIA, NIN, NR1D2, NR1H2, NR3C1, NUDCD3, PARK7, PDLIM7, PDZK1, PELI1, PEX10,
PHC1, PHF19, PIAS1, PIAS2, PIAS3, PML, PNN, PPM1J, PRKAR1A, PRKAR1B, PRPF40A, PTEN, RAD18, RAD51, RAD52, RAD54B, RAD54L2, RANBP2, RANBP9, RANGAP1, RBBP6, RC3H2, REL, RIPK2, RNF10,
RNF111, RNF128, RNF133, RNF144B, RNF185, RNF4, RORB, RUVBL1, SAE1, SALL1, SATB1, SCNN1A, SETDB1, SETX, SIAH1, SIAH2, SKIL, SLC2A1, SLC2A4, SLC9A1, SMAD4, SNIP1, SOX10, SOX4, SP100,
SP3, SPECC1L, SREBF1, SREBF2, STAT1, STRA13, SUMO1, SUMO2, SUMO3, SUZ12, TCF3, TDG, TDP2, TFAP2A, TFAP2B, TFAP2C, TNFRSF1A, TNRC6A, TOP1, TOPORS, TP53, TP53BP1, TP73, TRAF4, TRIM23,
TRIM27, TRIM29, TRIM41, TRIM54, TRIM55, TRIM63, TRIM72, TSC22D1, UBA2, UBE2I, UBE2K, UCHL1, UIMC1, UNC119, WNK2, WRN, WT1, ZBED1, ZMYM2, ZNF106, ZNF451, ZNF646, ZYX
